# MORN motif

Organism: Homo sapiens
Source: Harmonizome dataset InterPro Predicted Protein Domain Annotations
Set type: protein domain
Association: protein-protein domain associations by sequence similarity to domain signatures
Measurement: association by computational motif search

Genes (15):
ALS2CL, JPH2, SETD7, JPH4, MORN3, RSPH10B, ANKMY1, MORN5, MORN1, RSPH1, ALS2, JPH1, MORN2, JPH3, MORN4

Link: https://www.ebi.ac.uk/interpro/entry/IPR003409
